# gabrg2

Organism: Homo sapiens
Source: Harmonizome dataset GeneRIF Biological Term Annotations
Set type: biological term
Association: gene-biological term associations from literature-supported statements describing functions of genes
Measurement: association by literature curation

gamma-aminobutyric acid (GABA) A receptor, gamma 2. This gene encodes a gamma-aminobutyric acid (GABA) receptor. GABA is the major inhibitory neurotransmitter in the mammlian brain, where it acts at GABA-A receptors, which are ligand-gated chloride channels. GABA-A receptors are pentameric, consisting of proteins from several subunit classes: alpha, beta, gamma, delta and rho. Mutations in this gene have been associated with epilepsy and febrile seizures. Multiple transcript variants encoding different isoforms have been identified for this gene. [provided by RefSeq, Jul 2008] (NCBI Entrez Gene Database, 2566)

Genes (9):
GABRA1, GABRA2, GABRA3, GABRA6, GABRB3, GABRE, GABRG2, SCN1A, SCN1B
